Phenotype: Maternal hyperphenylalaninemia
Species: Homo sapiens
Database: Human Phenotype Ontology gene annotations
Description: A medical history of exposure during the fetal period to hyperphenylalaninemia because the mother had phenylketonuria with inadequate control during pregnancy.
Identifier: HP:0100610
Synonyms: High blood phenylalanine level in mother
Parent terms: is a Pregnancy history

Genes with this phenotype in their diseases (1):
- PAH (phenylalanine hydroxylase): phenylketonuria (OMIM:261600)
